# developmental and epileptic encephalopathy 43

Organism: Homo sapiens
Source: Alliance of Genome Resources disease annotations
Evidence codes: IAGP association of genotype and phenotype; IEA electronic annotation

A developmental and epileptic encephalopathy characterized by onset in the first year of life of seizures, global developmental delay, and mild to moderate intellectual disability that has material basis in heterozygous mutation in the GABRB3 gene on chromosome 15q11.

Associated genes (1):
- GABRB3 (gamma-aminobutyric acid type A receptor subunit beta3): implicated, IAGP | implicated via orthology, IEA based on gabrb3 (Dre)

Identifier: DOID:0080447
Synonyms: DEE43; early infantile epileptic encephalopathy 43; EIEE43
Parent terms: is a early infantile epileptic encephalopathy; is a autosomal dominant disease; is a developmental and epileptic encephalopathy
